# NONHSAG054675

Organism: Homo sapiens
Source: miEAA, NPInter precursor

microRNAs (6):
- hsa-mir-448
- hsa-mir-320a
- hsa-mir-196a-2
- hsa-mir-32
- hsa-mir-107
- hsa-mir-6838
